Disease: myopia 25, autosomal dominant
Species: Homo sapiens
Database: GenCC gene-disease validity submissions
Identifier: MONDO:0014982

Genes (1):
- P4HA2 (prolyl 4-hydroxylase subunit alpha 2): limited (autosomal dominant, Ambry Genetics); limited (unknown, Labcorp Genetics (formerly Invitae)) PMID:25741866 PMID:31560770
